Organism: Mus musculus
Source: Alliance of Genome Resources disease annotations
Evidence codes: IEA electronic annotation

Associated genes (1):
- Foxc2 (forkhead box C2): implicated via orthology, IEA based on FOXC2 (Hsa)

Disease: lymphedema-distichiasis syndrome
A syndrome characterized by lymphedema of the limbs and double rows of eyelashes that has material basis in heterozygous mutation in the FOXC2 gene on chromosome 16q24.1.
Identifier: DOID:0111509
Synonyms: hereditary lymphedema-distichiasis syndrome; LPHDST; lymphedema with distichiasis
Parent terms: is a autosomal dominant disease; is a syndrome; is a lymphedema
